# notochord formation

Organism: Macaca mulatta
Source: Gene Ontology annotations
Aspect: biological process
Evidence codes: IEA electronic annotation; ISS sequence or structural similarity

The formation of the notochord from the chordamesoderm. The notochord is composed of large cells packed within a firm connective tissue sheath and is found in all chordates at the ventral surface of the neural tube. In vertebrates, the notochord contributes to the vertebral column.

Genes annotated directly (1):
- CRB2 (crumbs cell polarity complex component 2): involved in, IEA; ISS

Identifier: GO:0014028
Parent terms: is a anatomical structure formation involved in morphogenesis; part of nervous system development; part of notochord morphogenesis
